synaptonemal complex (GO:0000795)
Caenorhabditis elegans, WormEnrichr library GO Cellular Component AutoRIF

Set type: genes linked to the term through PubMed papers that mention both

Genes (59):
air-2 akir-1 atl-1 atz-1 brc-1 brd-1 chk-2 coh-3 coh-4 cosa-1 cra-1 cul-2 cul-4 dpy-28 fbf-2 fem-3 gen-1 gld-1 gsp-1 gsp-2 hal-2 him-19 him-3 him-4 him-6
him-8 htp-1 htp-3 hus-1 lab-1 lig-4 lrr-1 mes-2 mes-4 mpk-1 msh-5 mus-81 mys-1 plk-2 pph-4.1 rad-51 rec-8 sep-1 sgo-1 smc-3 smo-1 spd-3 spo-11 sun-1 syp-1
syp-2 syp-3 syp-4 wapl-1 xpf-1 zhp-3 zim-1 zip-3 zyg-12
